# centralspindlin complex

Organism: Gallus gallus
Source: Gene Ontology annotations
Aspect: cellular component
Evidence codes: IBA biological aspect of ancestor; IEA electronic annotation

A heterotetrameric protein complex playing a key role in the formation of the central spindle in mitosis. Made up of two molecules each of a mitotic kinesin (ZEN-4 in Caenorhabditis elegans or MKLP1 in mammals) and of two molecules each of a GTPase activating protein (GAP) factor (CYK-4 in Caenorhabditis elegans or MgcRacGAP in mammals).

Genes annotated directly (3):
- RACGAP1 (Rac GTPase activating protein 1): part of, IBA; IEA
- LOC429032 (rac GTPase-activating protein 1-like): part of, IBA
- ECT2 (epithelial cell transforming 2): part of, IEA

Identifier: GO:0097149
Parent terms: is a intracellular protein-containing complex; part of mitotic spindle
